mitochondrial complex I deficiency(DOID:0060536)
Caenorhabditis elegans, WormEnrichr library Human Diseases from WormBase 2018

Set type: genes linked to a human disease

Genes (13):
- C16A3.5 (NADH dehydrogenase)
- gas-1 (putative NADH dehydrogenase)
- lpd-5 (NADH dehydrogenase)
- M04B2.4 (FAD-dependent oxidoreductase domain-containing protein 1)
- nduf-2.2 (Complex I-49kD)
- nduf-6 (putative NADH dehydrogenase)
- nduv-2 (putative NADH dehydrogenase)
- nuaf-1 (putative complex I intermediate-associated protein 30, mitochondrial)
- nuaf-3 (NADH dehydrogenase)
- nuaf-5 (Arginine-hydroxylase NDUFAF5, mitochondrial)
- nuo-1 (NADH dehydrogenase)
- nuo-2 (NADH dehydrogenase)
- nuo-5 (NADH-ubiquinone oxidoreductase 75 kDa subunit, mitochondrial)
